# MAPK8

Organism: Homo sapiens
Source: miEAA, NPInter mature

microRNAs (31):
hsa-miR-224-5p hsa-miR-452-3p hsa-miR-299-3p hsa-miR-29b-2-5p hsa-miR-433-3p hsa-miR-141-3p hsa-miR-424-5p hsa-miR-495-3p hsa-miR-96-5p hsa-miR-182-3p hsa-miR-195-3p hsa-miR-4782-5p hsa-miR-23c hsa-miR-16-1-3p hsa-miR-503-3p hsa-miR-3129-5p hsa-miR-31-5p hsa-miR-1271-3p hsa-miR-582-3p hsa-miR-6835-3p hsa-miR-5688 hsa-miR-103a-2-5p hsa-miR-5590-3p hsa-miR-200a-5p hsa-miR-877-3p
hsa-miR-15b-5p hsa-miR-369-3p hsa-miR-494-3p hsa-miR-29a-5p hsa-miR-142-3p hsa-miR-497-3p
